GO term: regulation of chromosome organization
Species: Macaca mulatta
Database: Gene Ontology annotations
Description: Any process that modulates the frequency, rate or extent of a process involved in the formation, arrangement of constituent parts, or disassembly of a chromosome.
Identifier: GO:0033044
Synonyms: regulation of chromosome organisation
Parent terms: is a regulation of organelle organization
Regulates: regulates chromosome organization
Child terms with annotated genes: regulation of sister chromatid cohesion (15); regulation of telomere maintenance (61); regulation of sister chromatid segregation (70); regulation of chromosome condensation (9); regulation of synaptonemal complex assembly (1); regulation of kinetochore assembly (3); negative regulation of chromosome organization (60); positive regulation of chromosome organization (60)
Aspect: biological process
Evidence codes: IBA biological aspect of ancestor; IEA electronic annotation

Genes annotated directly (2):
- CENPV (centromere protein V): involved in, IBA; IEA
- UCHL5 (ubiquitin C-terminal hydrolase L5): involved in, IEA; IBA

Genes annotated directly: involved in, IEA (16):
ACTL6A, ACTR5, ACTR8, ATRX, INO80, INO80B, INO80C, INO80D, INO80E, MCRS1, NFRKB, RUVBL1, RUVBL2, TFPT, WAPL, YY1

Further genes annotated to more specific terms (145):
NDC80, ANAPC1, SMG5, EP300, ANAPC11, DYNC1LI1, KAT5, SLF1, IK, FBXO4, ANKRD66, XRCC5, GEN1, CDC6, A0A1D5QZV0, TRIR, TEX14, CTC1, ERCC1, AXIN2, RNF4, ANAPC5, RIOK2, SLF2, SMG6,
TRIP13, NSMCE2, CCNB1, ZWILCH, CDC27, PIF1, SKA3, MYC, FEN1, CCT7, TERF2IP, ZW10, PLK1, GNL3, TACC3, MACROH2A1, BECN1, NCAPH, NUMA1, PRP4K, HNRNPU, TINF2, PRAP1, LCMT1, TNKS,
SLX4, F7EBI3, NCAPG, BUB1, CENPE, SIRT6, KNTC1, KAT2B, HNRNPA1, SKA1, PML, MAD2L1BP, CTPS1, STN1, LAMTOR1, RB1, REDIC1, NCAPD2, SOX7, HASPIN, TERF2, ZWINT, CUL3, MAD1L1, HECW2,
SMARCA5, SETMAR, RMI2, ANAPC15, TAL1, A0A5F8A153, CTNNB1, LIG4, NABP2, MAPK3, PARN, AURKB, ZNF207, BAZ1B, POT1, SMC4, ANAPC4, SLX1A, NBN, ACD, ERCC4, ANAPC2, CDK1, SHCBP1L, ANAPC7,
ATM, YLPM1, NAA10, UPF1, SENP6, RAD50, SMC2, TRAPPC12, DCP2, CDK3, MOS, MAPK15, BUB1B, MRE11, NAT10, SPDL1, GNL3L, CHFR, DDX11, RTEL1, EXOSC10, PPP1R10, TNKS2, MAPK1, TERF1,
CCT2, CDC20, CDC23, TP53, RAD21, SMG1, CITED1, TPR, USP44, XRCC1, MAD2L1, NEK6, XRCC3, CDC16, TTK, CDK5RAP2, BUB3, DHX36, UBE2C, FBXO5
